# Stroke

Organism: Mus musculus
Source: miEAA, MNDR mature

microRNAs (12):
- mmu-miR-155-5p
- mmu-miR-181a-1-3p
- mmu-miR-181a-2-3p
- mmu-miR-181a-5p
- mmu-miR-181b-1-3p
- mmu-miR-181b-2-3p
- mmu-miR-181b-5p
- mmu-miR-181c-3p
- mmu-miR-181c-5p
- mmu-miR-181d-3p
- mmu-miR-181d-5p
- mmu-miR-455-3p
